Disease: biliary tract disease
Species: Homo sapiens
Database: Rat Genome Database disease ontology annotations
Description: A hepatobiliary disease that is located in the biliary tract.
Identifier: DOID:9741
Synonyms: BILIARY TRACT ABNORMALITY; biliary tract diseases
Parent terms: is a hepatobiliary disease
Child terms with annotated genes: biliary tract benign neoplasm (2440); gallbladder disease (103); cholelithiasis (24); bile duct disease (2755); BILIARY, RENAL, NEUROLOGIC, AND SKELETAL SYNDROME (1)
Further genes annotated only to more specific terms: 2796
Evidence codes: IEP expression pattern

Genes annotated directly (1):
- FGF2 (fibroblast growth factor 2): IEP PMID:11478488
